Relations of Homo sapiens NUDT18 in curated interaction databases, through Pathway Commons

NUDT18 interacts with APIP (IntAct/BioGRID/HPRD) [PMID 16189514, 19060904, 31515488]; CAVIN2 (IntAct/BioGRID/HPRD) [PMID 16189514]; COIL (IntAct/BioGRID/HPRD) [PMID 16713569]; CUTC (BioGRID/HPRD) [PMID 16189514]; DCTD (IntAct/BioGRID/HPRD) [PMID 16189514]; DHPS (IntAct/BioGRID/HPRD) [PMID 16189514, 19060904]; DUT (IntAct/BioGRID/HPRD) [PMID 16189514, 19060904]; EVI5L (IntAct/BioGRID) [PMID 16189514, 19060904]; FCN1 (BioGRID) [PMID 33961781]; FNIP2 (BioGRID) [PMID 35831314]; FSBP (IntAct/BioGRID) [PMID 19060904]; GLUL (IntAct/BioGRID/HPRD) [PMID 16189514, 31515488]; GNMT (IntAct/BioGRID/HPRD) [PMID 16189514]; GNPDA1 (HPRD) [PMID 16189514]; GSE1 (IntAct/BioGRID) [PMID 16189514]; HSD17B14 (IntAct/BioGRID/HPRD) [PMID 16189514, 19060904]; KCTD13 (IntAct/BioGRID/HPRD) [PMID 16189514]; KCTD17 (IntAct/BioGRID/HPRD) [PMID 16189514]; KHDRBS3 (IntAct/BioGRID) [PMID 16189514]; KRT15 (IntAct/BioGRID/HPRD) [PMID 16189514]; KRTAP4-12 (IntAct/BioGRID/HPRD) [PMID 16189514]; KXD1 (IntAct/BioGRID/HPRD) [PMID 16189514]; NADK (IntAct/BioGRID/HPRD) [PMID 16189514, 31515488]; NAT9 (IntAct/BioGRID) [PMID 19060904]; NT5C2 (IntAct/BioGRID/HPRD) [PMID 16189514, 19060904].
NUDT18 interacts with PAICS (IntAct/BioGRID/HPRD) [PMID 16189514, 19060904]; PCBD1 (IntAct/BioGRID/HPRD) [PMID 16189514]; PSME3 (IntAct/BioGRID/HPRD) [PMID 16189514]; RAB3IL1 (IntAct/BioGRID) [PMID 16189514, 19060904]; RABAC1 (IntAct/BioGRID/HPRD) [PMID 16189514, 19060904]; RAD54B (BioGRID) [PMID 19060904]; RBM5 (HPRD) [PMID 16189514]; RWDD1 (IntAct/BioGRID/HPRD) [PMID 16189514]; SH2D3C (HPRD) [PMID 16189514]; SLC33A1 (IntAct/BioGRID) [PMID 26496610]; SNRNP35 (HPRD) [PMID 16189514]; TARBP2 (IntAct/BioGRID) [PMID 19060904]; TENT4B (BioGRID) [PMID 26496610]; TERF2IP (IntAct/BioGRID) [PMID 21044950]; TIFA (IntAct/BioGRID/HPRD) [PMID 16189514]; TRAF2 (IntAct/BioGRID/HPRD) [PMID 16189514]; TRIM37 (IntAct/BioGRID/HPRD) [PMID 16189514]; ZBED1 (IntAct/BioGRID/HPRD) [PMID 16189514].